Organism: Rattus norvegicus
Source: Gene Ontology annotations
Aspect: biological process
Evidence codes: IEA electronic annotation; ISO sequence orthology

Genes annotated directly (3):
- Bcat2: acts upstream of or within, ISO | involved in, IEA
- Mcrip2 (MAPK regulated co-repressor interacting protein 2): acts upstream of or within, ISO
- Bcat1: involved in, IEA

Further genes annotated to more specific terms (24):
Acad8 Acadsb Acat1 Aldh6a1 Auh Bckdha Bckdhb Bckdk Dao Dbt Dld Echs1 Glud1 Hibadh Hibch Hmgcl Hmgcll1 Hsd17b10 Ivd Mccc1 Mccc2 Pc Ppm1k Slc25a44

GO term: branched-chain amino acid metabolic process
The chemical reactions and pathways involving amino acids containing a branched carbon skeleton, comprising isoleucine, leucine and valine.
Identifier: GO:0009081
Synonyms: branched chain family amino acid metabolism
Parent terms: is a amino acid metabolic process; is a carboxylic acid metabolic process
Child terms with annotated genes: L-leucine metabolic process (13); branched-chain amino acid biosynthetic process (1); branched-chain amino acid catabolic process (25)
